# nucleotidyltransferase activity

Organism: Canis lupus familiaris
Source: Gene Ontology annotations
Aspect: molecular function
Evidence codes: IBA biological aspect of ancestor; IEA electronic annotation

Catalysis of the transfer of a nucleotidyl group from one compound (donor) to another (acceptor).

Genes annotated directly (1):
- MOCS3 (molybdenum cofactor synthesis 3): enables, IBA; IEA

Genes annotated directly: enables, IEA (78):
- OAS1 (2'-5'-oligoadenylate synthetase 1)
- A0A8I3Q0V8
- A0A8I3RRJ0
- A0A8I3PEE9
- A0A8I3MAX1
- A0A8I3RTI6
- A0A8I3RSZ0
- OAS2 (2'-5'-oligoadenylate synthetase 2)
- A0A8I3S3Z8
- A0A8I3PU77
- PAPOLA (poly(A) polymerase alpha)
- A0A8I3NR59
- POLM (DNA polymerase mu)
- A0A8I3MQY8
- TUT1 (terminal uridylyl transferase 1, U6 snRNA-specific)
- A0A8I3NYA5
- LOC477518 (oligoadenylate synthetase-like 2)
- A0A8I3NV24
- PAPOLB (poly(A) polymerase beta)
- A0A8I3P5K7
- DNTT (DNA nucleotidylexotransferase)
- A0A8I3ND54
- A0A8I3QJ55
- TRNT1 (tRNA nucleotidyl transferase 1)
- A0A8I3MH18
- A0A8I3PN30
- A0A8I3N826
- TERT (telomerase reverse transcriptase)
- A0A8I3RXR6
- TENT2 (terminal nucleotidyltransferase 2)
- NMNAT3 (nicotinamide nucleotide adenylyltransferase 3)
- A0A8I3PT40
- A0A8I3MXU3
- A0A8I3P9X6
- A0A8I3QJH4
- A0A8I3S056
- A0A8I3PND9
- CTU2 (cytosolic thiouridylase subunit 2)
- A0A8I3PUD8
- A0A8I3NQC2
- A0A8I3RTS3
- A0A8I3PCD0
- A0A8I3MNZ0
- A0A8I3PE16
- A0A8I3MM17
- A0A8I3RXJ6
- A0A8I3QZC7
- TUT4 (terminal uridylyl transferase 4)
- A0A8I3PKK5
- MTPAP (mitochondrial poly(A) polymerase)
- A0A8I3QY77
- OASL (2'-5'-oligoadenylate synthetase like)
- TUT7 (terminal uridylyl transferase 7)
- A0A8I3S9J4
- A0A8I3PCM6
- A0A8I3N1G2
- POLL (DNA polymerase lambda)
- NMNAT1 (nicotinamide nucleotide adenylyltransferase 1)
- REV1 (REV1 DNA directed polymerase)
- A0A8I3MCM3
- PAPOLG (poly(A) polymerase gamma)
- CTU1 (cytosolic thiouridylase subunit 1)
- A0A8I3MRU3
- A0A8I3N1F7
- POLB (DNA polymerase beta)
- A0A8I3NA25
- A0A8I3NAD0
- A0A8I3PM04
- A0A8I3PGY0
- OAS3 (2'-5'-oligoadenylate synthetase 3)
- A0A8I3MRN0
- A0A8I3NC32
- A0A8I3RVL9
- YRDC (yrdC N6-threonylcarbamoyltransferase domain containing)
- A0A8I3S5F9
- A0A8I3Q9P7
- A0A8I3RP06
- A0A8I3NWX3

Further genes annotated to more specific terms (79):
- FICD (FIC domain protein adenylyltransferase)
- POLR3K (RNA polymerase III subunit K)
- TERF1 (telomeric repeat binding factor 1)
- RNGTT (RNA guanylyltransferase and 5'-phosphatase)
- POLR2C (RNA polymerase II subunit C)
- THG1L (tRNA-histidine guanylyltransferase 1 like)
- NMNAT2 (nicotinamide nucleotide adenylyltransferase 2)
- GALT (galactose-1-phosphate uridylyltransferase)
- TENT5A (terminal nucleotidyltransferase 5A)
- ADCY7 (adenylate cyclase 7)
- POLG2 (DNA polymerase gamma 2, accessory subunit)
- COASY (Coenzyme A synthase)
- LOC607011 (UDP-N-acetylhexosamine pyrophosphorylase-like protein 1)
- LOC119872826 (DNA-directed RNA polymerases I, II, and III subunit RPABC4-like)
- POLR1C (RNA polymerase I and III subunit C)
- POLA1 (DNA polymerase alpha 1, catalytic subunit)
- POLRMT (RNA polymerase mitochondrial)
- POLG (DNA polymerase gamma, catalytic subunit)
- CMAS (cytidine monophosphate N-acetylneuraminic acid synthetase)
- POLR2I (RNA polymerase II subunit I)
- POLD3 (DNA polymerase delta 3, accessory subunit)
- A0A8I3Q7Q0
- LOC102153214 (2'-5'-oligoadenylate synthase 3-like)
- POLD4 (DNA polymerase delta 4, accessory subunit)
- FLAD1 (flavin adenine dinucleotide synthetase 1)
- PCYT1B (phosphate cytidylyltransferase 1B, choline)
- POLR3B (RNA polymerase III subunit B)
- POLR2L (RNA polymerase II, I and III subunit L)
- POLR3A (RNA polymerase III subunit A)
- CDS1 (CDP-diacylglycerol synthase 1)
- POLR2B (RNA polymerase II subunit B)
- TAMM41 (TAM41 mitochondrial translocator assembly and maintenance homolog)
- POLR2A (RNA polymerase II subunit A)
- MICALL1 (MICAL like 1)
- GDPGP1 (GDP-D-glucose phosphorylase 1)
- A0A8I3PSC0
- POLR2J (RNA polymerase II subunit J)
- PCYT1A (phosphate cytidylyltransferase 1A, choline)
- TENT4B (terminal nucleotidyltransferase 4B)
- POLR1H (RNA polymerase I subunit H)
- POLR2E (RNA polymerase II, I and III subunit E)
- A0A8I3S6K2
- UAP1 (UDP-N-acetylglucosamine pyrophosphorylase 1)
- POLQ (DNA polymerase theta)
- POLI (DNA polymerase iota)
- PRIM1 (DNA primase subunit 1)
- POLN (DNA polymerase nu)
- GMPPB (GDP-mannose pyrophosphorylase B)
- CRPPA (CDP-L-ribitol pyrophosphorylase A)
- TENT5D (terminal nucleotidyltransferase 5D)
- TENT4A (terminal nucleotidyltransferase 4A)
- PAPSS1 (3'-phosphoadenosine 5'-phosphosulfate synthase 1)
- TEP1 (telomerase associated protein 1)
- GPHN (gephyrin)
- PCYT2 (phosphate cytidylyltransferase 2, ethanolamine)
- TENT5B (terminal nucleotidyltransferase 5B)
- POLK (DNA polymerase kappa)
- PAPSS2 (3'-phosphoadenosine 5'-phosphosulfate synthase 2)
- DKC1 (dyskerin pseudouridine synthase 1)
- UGP2 (UDP-glucose pyrophosphorylase 2)
- CDS2 (CDP-diacylglycerol synthase 2)
- A0A8I3PZI7
- REV3L (REV3 like, DNA directed polymerase zeta catalytic subunit)
- LOC606974 (UDP-N-acetylhexosamine pyrophosphorylase-like protein 1)
- POLH (DNA polymerase eta)
- POLE (DNA polymerase epsilon, catalytic subunit)
- POLR2H (RNA polymerase II, I and III subunit H)
- TENT5C (terminal nucleotidyltransferase 5C)
- FPGT (fucose-1-phosphate guanylyltransferase)
- POLR1A (RNA polymerase I subunit A)
- TERF2 (telomeric repeat binding factor 2)
- TSLIG1 (tRNA splicing ligase complex subunit 1)
- FHIT (fragile histidine triad diadenosine triphosphatase)
- KARS1 (lysyl-tRNA synthetase 1)
- POLR1B (RNA polymerase I subunit B)
- CGAS (cyclic GMP-AMP synthase)
- PRIMPOL (primase and DNA directed polymerase)
- A0A8I3MSU0
- PNPT1 (polyribonucleotide nucleotidyltransferase 1)

Identifier: GO:0016779
Parent terms: is a transferase activity, transferring phosphorus-containing groups
Child terms with annotated genes: polyribonucleotide nucleotidyltransferase activity (1); deoxycytidyl transferase activity (1); DNA polymerase activity (77); L-threonylcarbamoyladenylate synthase activity (1); adenylyltransferase activity (29); cytidylyltransferase activity (9); guanylyltransferase activity (8); uridylyltransferase activity (8); RNA polymerase activity (25); template-free RNA nucleotidyltransferase activity (1); diadenylate cyclase activity (1); cyclic GMP-AMP synthase activity (1)
